CD14 (Homo sapiens): relations recorded in curated interaction databases

CD14 interacts with ANXA7 (BioGRID) [PMID 26496610]; AP3S1 (IntAct/BioGRID) [PMID 26496610]; ARFGAP3 (IntAct/BioGRID) [PMID 21988832]; ARID2 (IntAct/BioGRID) [PMID 26496610]; BCAS3 (IntAct/BioGRID) [PMID 26496610]; BCAS4 (BioGRID) [PMID 26496610]; BCHE (BioGRID) [PMID 33961781]; BUB1B (IntAct/BioGRID) [PMID 26496610]; CD177 (IntAct) [PMID 21193407]; CD55 (HPRD) [PMID 11745332]; CERCAM (BioGRID) [PMID 33961781]; DIP2A (IntAct) [PMID 20860622]; DIS3 (BioGRID) [PMID 33961781]; ERAP1 (BioGRID) [PMID 33961781]; EXO1 (IntAct/BioGRID) [PMID 26496610]; FBXO2 (BioGRID) [PMID 33961781]; FNDC5 (BioGRID) [PMID 33961781]; FSTL1 (IntAct) [PMID 20860622, 22265692]; GALNS (BioGRID) [PMID 33961781]; GJB2 (IntAct/BioGRID) [PMID 21988832]; HLA-DQA1 (BioGRID) [PMID 33961781]; HPS5 (IntAct/BioGRID) [PMID 26496610]; ICAM5 (IntAct/BioGRID) [PMID 26496610]; INTS7 (BioGRID) [PMID 33961781]; IRAK3 (IntAct/BioGRID) [PMID 21988832].
CD14 interacts with ITGB2 (HPRD) [PMID 11745332]; LAMB1 (BioGRID) [PMID 33961781]; LBP (DIP/BioGRID/HPRD) [PMID 2402637, 7583357, 12417309]; LGALS3BP (HPRD) [PMID 7583357]; LTF (BioGRID/HPRD) [PMID 11083760]; MAN2B1 (BioGRID) [PMID 33961781]; MTG2 (BioGRID) [PMID 33961781]; NLRP12 (IntAct) [PMID 32226298]; OASL (IntAct/BioGRID) [PMID 26496610]; PHF20L1 (IntAct/BioGRID) [PMID 26496610]; PHF21A (IntAct/BioGRID) [PMID 26496610]; POLR2J (IntAct/BioGRID) [PMID 21988832]; PPP1R12B (IntAct/BioGRID) [PMID 26496610]; PPP3R2 (IntAct/BioGRID) [PMID 21988832]; PTPN14 (IntAct) [PMID 22898364]; RIGI (BioGRID) [PMID 32513696]; RNF133 (BioGRID) [PMID 33961781]; SERPINE1 (BioGRID) [PMID 33961781]; SVIL (IntAct/BioGRID) [PMID 26496610]; TAF1 (IntAct/BioGRID) [PMID 26496610]; TAF9 (IntAct/BioGRID) [PMID 26496610]; TLR2 (IntAct/DIP/BioGRID/HPRD) [PMID 10395652, 18765807]; TLR3 (HPRD) [PMID 16473828]; TLR4 (HPRD) [PMID 12196527]; TNFRSF1B (IntAct/BioGRID) [PMID 21988832].
CD14 interacts with TXNDC11 (BioGRID) [PMID 33961781]; WDCP (IntAct/BioGRID) [PMID 26496610].